microRNA set: negative regulation of nuclear-transcribed mRNA poly(A) tail shortening
Species: Homo sapiens
Database: miEAA, miRPathDB GO Biological process mature

microRNAs (5):
hsa-miR-25-3p hsa-miR-92a-3p hsa-miR-363-3p hsa-miR-92b-3p hsa-miR-32-5p
